Organism: Homo sapiens
Source: GenCC gene-disease validity submissions

Genes (1):
- MIPEP (mitochondrial intermediate peptidase): strong (autosomal recessive, Labcorp Genetics (formerly Invitae)) PMID:27799064 PMID:34620555; supportive (autosomal recessive, Orphanet) PMID:25778941 PMID:27799064; strong (autosomal recessive, Broad Center for Mendelian Genomics) PMID:10783257 PMID:27799064; strong (autosomal recessive, PanelApp Australia) PMID:27799064

Disease: lethal left ventricular non-compaction-seizures-hypotonia-cataract-developmental delay syndrome
Identifier: MONDO:0014976
